Organism: Homo sapiens
Source: miEAA, NPInter precursor

microRNAs (3):
- hsa-mir-107
- hsa-mir-122
- hsa-mir-30c-1

microRNA set: KB-1208A12.3
